GO term: acid-amino acid ligase activity
Species: Candida dubliniensis CD36
Database: Gene Ontology annotations
Description: Catalysis of the ligation of an acid to an amino acid via a carbon-nitrogen bond, with the concomitant hydrolysis of the diphosphate bond in ATP or a similar triphosphate.
Identifier: GO:0016881
Synonyms: peptide synthase activity
Parent terms: is a ligase activity, forming carbon-nitrogen bonds
Child terms with annotated genes: tetrahydrofolylpolyglutamate synthase activity (1)
Aspect: molecular function
Evidence codes: IEA electronic annotation

Genes annotated directly (2):
- CD36_19030 (tetrahydrofolate synthase): enables, IEA
- CD36_71120 (dihydrofolate synthase): enables, IEA
